Organism: Homo sapiens
Source: ChEA3 tissue library, cervix
Content: genes co-expressed with the factor in samples of this tissue

Co-expressed genes (300):
SFXN2, CLN5, ALG11, ZNF714, ZNF774, CFLAR, FAM228B, SLC35E3, AGO3, PEX26, LINC02210, ZNF445, PCDHA4, ZNF791, NOPCHAP1, RPAP2, KLRD1, TMEM192, RPP14, AACS, ADAMTSL3, N4BP2L2, AP4S1, CYB5R4, SULT1B1,
ORC6, YAF2, C2CD3, HINFP, RPS6KA5, MAB21L3, ZNF557, ZNF562, CEP43, OPHN1, FRK, ZNF7, RP11-823P9.3, RGPD5, KIAA1328, ZNF37BP, INTU, FAM227A, GK5, WTIP, MIPOL1, SCAI, ORC4, POLR2J3, ASTN2,
BORCS8, TBC1D8B, TYW5, RSRP1, HEMK1, METTL21A, ZNF814, ZNF674, NABP1, NRDE2, KPNA5, FGF13, CYSLTR1, TSPAN31, RNF115, TRAPPC2, MEGF11, MTRFR, SFT2D2, MED28, MPV17L, A1BG, INPP5B, SPRYD4, ZNF26,
RPAIN, ARID2, RAD51D, SPATA6L, CERS5, EFHC1, SLC25A16, SMAD2, FAM241A, FBXL20, ZC3H14, MRNIP, BLOC1S6, BBIP1, TMEM182, CYB5R5, C15orf40, INO80C, MAPKAPK5, TMEM45A, CFAP69, GOSR1, C12orf76, SCAND2P, ZNF559,
CNKSR3, FTO, LRIG2, HELB, SMYD4, S100PBP, VTI1A, METTL8, ZNF382, INTS6, LTO1, KIF6, SCAF11, TOGARAM2, MTO1, RP11-124L9.1, ANKRD36B, SLC6A20, CCDC90B, WDPCP, IRGQ, SLC16A4, ZBTB25, ZNF430, MCF2L2,
GPATCH2L, ERVFRD-1, POU5F2, BDH1, STOML1, RP11-307A17.2, B4GALNT2, ODF2L, ZNG1A, SLC60A2, CLIP1, MORN1, UNC80, PAAF1, SLC27A1, PCBD2, RP11-454F8.2, RBM28, ENOSF1, RSRC2, HSD17B2, CCDC125, POM121L14P, CCDC144BP, THADA,
MORC4, ACOT11, RMND5B, ESYT3, ZNF471, MDM4, NEB, DCAF13P2, DDHD1, HLA-DQA1, ELMOD3, AC156455.2, L3MBTL1, ZNF544, MMS22L, MTBP, CASP8, CCDC122, PCF11, ATP6V0A2, WASH5P, SHPRH, CCDC144A, NFX1, MPLKIP,
RP11-644F5.10, ASB3, NXNL2, PPIP5K2, ZNF554, ASPA, USHBP1, ANGEL2, ZNF788P, MYLK3, ZSCAN30, HSPD1P11, PRDM5, DOC2A, NEDD4, RUFY2, F2RL3, GUSBP3, KCNB1, CFAP54, ATM, MED17, RP11-176H8.1, ZNF493, RP11-483M24.2,
KCNJ14, BDP1, PLEKHA1, FARP1, TIGD1, VPS53, ATXN3, PPARGC1B, ERVW-1, XRRA1, POC1B, KIR3DX1, ZCCHC8, CCDC30, PPP5D1P, FSIP2, AFG2A, SLC27A5, GTF2H2, ZNF519, ATP9B, ARHGAP26, VPS13B, RANBP17, LINS1,
REV3L, WHAMMP3, TCTN1, COG8, SOD2, C3orf62, CCT6A3P, PTGES3L, TIMM23B, OSGEP, ZNF780A, CEP89, RP11-646I6.3, ATP10B, AKAP5, LRP2BP, STAG3L3, MAP3K12, NAIP, CHD9, ANGPTL7, CCDC66, PCSK7, FAM221A, PGM5P2,
SMG1P1, METTL22, APOL4, DDX18P1, CSPG4P12, RP11-124L9.2, ZNF234, SLFNL1, SORBS2, TYRO3P, CEP68, TADA2A, CHRNA7, TRA2B, SMG1P4, ACOXL, GSTZ1, LDHAL6CP, TRMT10B, LRRC37A2, ZNF252P, PDE6A, TRAPPC3L, PDE10A, ST3GAL2,
EIF3FP1, SARM1, CHD1, STAG3L2, BPTF, ZNF587, RGPD8, AVL9, NME6, TMEM213, ZC3H8, PANK2, HERC4, ADAM32, KSR1, EML6, PSMG4, ZRANB3, KHDC1, TMEM138, ORAI2, CHD2, CEP295, ANKRD36BP2, CCDC142

Transcription factor: ZNF431 (zinc finger protein 431)
